Organism: Mus musculus
Source: miEAA, miRTarBase mature

microRNAs (1):
- mmu-miR-124-3p

microRNA set: Adssl1
